Organism: Homo sapiens
Source: miEAA, miRTarBase mature

microRNAs (13):
- hsa-let-7b-5p
- hsa-miR-1-3p
- hsa-miR-148b-3p
- hsa-miR-155-5p
- hsa-miR-193b-3p
- hsa-miR-21-5p
- hsa-miR-26b-5p
- hsa-miR-34a-5p
- hsa-miR-376a-5p
- hsa-miR-484
- hsa-miR-485-5p
- hsa-miR-543
- hsa-miR-9-5p

microRNA set: SYNE2
